# PMC9459008-Table 1.docx-0-AKT2 AKT2

Organism: Homo sapiens
Source: Enrichr library Rummagene kinases
Set type: gene sets mined from supplementary tables of open-access papers
Resource: https://rummagene.com/

Genes (78):
- AR (androgen receptor)
- ASCL4 (achaete-scute family bHLH transcription factor 4)
- ATRX (ATRX chromatin remodeler)
- BAD (BCL2 associated agonist of cell death)
- BCL2 (BCL2 apoptosis regulator)
- BRAF (B-Raf proto-oncogene, serine/threonine kinase)
- BTK (Bruton tyrosine kinase)
- CCND1 (cyclin D1)
- CDH1 (cadherin 1)
- CDKN1A (cyclin dependent kinase inhibitor 1A)
- CEBPA (CCAAT enhancer binding protein alpha)
- CREBBP (CREB binding lysine acetyltransferase)
- CUL3 (cullin 3)
- CYP2A13 (cytochrome P450 family 2 subfamily A member 13)
- CYP2A6 (cytochrome P450 family 2 subfamily A member 6)
- CYP2A7 (cytochrome P450 family 2 subfamily A member 7)
- DHFR (dihydrofolate reductase)
- DHFR2 (dihydrofolate reductase 2)
- EPCAM (epithelial cell adhesion molecule)
- ERBB3 (erb-b2 receptor tyrosine kinase 3)
- ERCC5 (ERCC excision repair 5, endonuclease)
- EWSR1 (EWS RNA binding protein 1)
- FANCC (FA complementation group C)
- FANCL (FA complementation group L)
- FGFR2 (fibroblast growth factor receptor 2)
- FLT3 (fms related receptor tyrosine kinase 3)
- GATA1 (GATA binding protein 1)
- GNAQ (G protein subunit alpha q)
- GSTM4 (glutathione S-transferase mu 4)
- IFNA1 (interferon alpha 1)
- IFNA10 (interferon alpha 10)
- IFNA13 (interferon alpha 13)
- IFNA14 (interferon alpha 14)
- IFNA16 (interferon alpha 16)
- IFNA17 (interferon alpha 17)
- IFNA2 (interferon alpha 2)
- IFNA21 (interferon alpha 21)
- IFNA4 (interferon alpha 4)
- IFNA5 (interferon alpha 5)
- IFNA6 (interferon alpha 6)
- IFNA7 (interferon alpha 7)
- IFNA8 (interferon alpha 8)
- IGF1R (insulin like growth factor 1 receptor)
- IRF2 (interferon regulatory factor 2)
- KDM5A (lysine demethylase 5A)
- LHCGR (luteinizing hormone/choriogonadotropin receptor)
- MDM2 (MDM2 proto-oncogene)
- MET (MET proto-oncogene, receptor tyrosine kinase)
- MLLT3 (MLLT3 super elongation complex subunit)
- MTHFR (methylenetetrahydrofolate reductase)
- MYD88 (MYD88 innate immune signal transduction adaptor)
- NF2 (NF2, moesin-ezrin-radixin like (MERLIN) tumor suppressor)
- NOTCH3 (notch receptor 3)
- NTRK1 (neurotrophic receptor tyrosine kinase 1)
- PALLD (palladin, cytoskeletal associated protein)
- PGR (progesterone receptor)
- PIK3R2 (phosphoinositide-3-kinase regulatory subunit 2)
- PMS2 (PMS1 homolog 2, mismatch repair system component)
- PPARD (peroxisome proliferator activated receptor delta)
- PRKAR1A (protein kinase cAMP-dependent type I regulatory subunit alpha)
- PTEN (phosphatase and tensin homolog)
- RAC3 (Rac family small GTPase 3)
- RAD54L (RAD54 like)
- RECQL4 (RecQ like helicase 4)
- ROS1 (ROS proto-oncogene 1, receptor tyrosine kinase)
- SDC4 (syndecan 4)
- SETBP1 (SET binding protein 1)
- SLC3A2 (solute carrier family 3 member 2)
- SMARCB1 (SWI/SNF related BAF chromatin remodeling complex subunit B1)
- SPRED1 (sprouty related EVH1 domain containing 1)
- STAT3 (signal transducer and activator of transcription 3)
- TAP2 (transporter 2, ATP binding cassette subfamily B member)
- TGFBR2 (transforming growth factor beta receptor 2)
- TNFRSF14 (TNF receptor superfamily member 14)
- TP63 (tumor protein p63)
- TUBB3 (tubulin beta 3 class III)
- VHL (von Hippel-Lindau tumor suppressor)
- XPC (XPC complex subunit, DNA damage recognition and repair factor)

Study: PMC9459008
